decreased angiogenesis
Rattus norvegicus, Rat Genome Database, Mammalian Phenotype annotations

reduced process of blood vessel formation and the subsequent remodeling process; does not refer to the initial establishment of the vascular network

Identifier: MP:0005602
Synonyms: reduced angiogenesis
Parent terms: is a abnormal angiogenesis

Genes whose perturbation gives this phenotype (2):
- Agtr1a (angiotensin II receptor, type 1a): PMID:32324784
- Wars2 (tryptophanyl tRNA synthetase 2 (mitochondrial)): PMID:27389904
